Organism: Mus musculus
Source: MSigDB 2026.2.Mm, GO biological process

Members (176):
Med27, Recql5, Ints6, Eny2, Med19, Gtf2h5, Setd2, Ints3, Eloa, Sirt6, Ints5, Wdr43, Zc3h6, Axin1, Polr2k, Polr2l, Cbx7, Ppp2ca, Polr2a, Med10, Tox4, Pwwp2b, Med23, Tcea2, Ell,
Ints2, Ints8, Asf1b, Supt16, Adrm1b, Hexim1, Ezh2, Polr1h, Shh, Ssrp1, Ccar2, Supt4a, Nelfb, Ints15, Med28, Aff1, Tceanc, Polr2e, Ints12, Polr2i, Brd3, Med18, Adrm1, Nelfcd, Polr1b,
Med17, Zmynd8, Elob, Dab2, Polr2c, Med11, Supt6, Ints13, Polr1e, Med30, Polr1f, Map2k1, Polr1a, Brd2, Brd4, Ppp1r10, Polr3b, Parp1, Polr2f, Ercc3, Ppp1ca, Rnf8, Btbd18, Ubtf, Aff2,
Med25, Tex24, Tcea1, Usp7, Med7, Elof1, Gtf2f1, Kat7, Nelfe, Tceanc2, Med8, Ldb1, Sox10, Med1, Ppp2r1a, Cdk9, Ercc6, Med16, Med24, Cul3, Polr1d, Hnrnpu, Aff4, Polr2h, Epop,
Rnf168, Med15, Cdc73, Gm20517, Ints7, Rtf1, Ncbp2, Cdk7, Cdk13, Tefm, Ints14, Polr2d, Zc3h8, Eapp, Med4, Zfp326, Polr2m, Gtf2f2, Med31, Leo1, Supt4b, Med22, Ints10, Vhl, Med29,
Iws1, Polr1c, Eaf1, Ncbp1, Ints4, Glyr1, Sart3, Polr2g, Med14, Med21, Ercc2, Ints11, Ell3, Tcea3, Hira, Skic8, Pwwp2a, Eaf2, Ccnk, Setd5, Rbx1, Asf1a, Scaf8, Ctnnb1, Usp15,
Aff3, Cdkl5, Paf1, Ccnt1, Med9, Elobl, Pcid2, Polr2b, Ccnt2, Cdk12, Zc3h4, Nelfa, Med6, Armc5, Ctr9, Ikzf1, Ints1, Elp2, Polr1g, Supt5, Med26, Zmynd11, Ell2, Rad54l2, Ints9,
Wdr82

Gene set: GOBP_DNA_TEMPLATED_TRANSCRIPTION_ELONGATION
DNA-templated transcription elongation
Exact source: GO:0006354
